SARS-CoV perturbation; 338 Up Genes from GEN3VA; Human Vero E6 cells; Accession: GSE30589 Platform: GPL570 Entry 5
Homo sapiens, Enrichr library COVID-19 Related Gene Sets 2021

Study: GSE30589
Set type: gene sets from coronavirus studies: infection signatures, host interactors and screen hits
Resource: https://maayanlab.cloud/covid19/

Genes (314):
CADPS2, UHRF1, AREG, TXNDC12, G3BP2, RUVBL2, PLEKHG6, HSPB1, PRPF8, KHDRBS3, PCSK5, TOMM34, MYLIP, GFM2, ERVMER34-1, FAM117A, FAP, HSPH1, HSP90AB1, PTX3, WDR11, GBE1, GRB7, HMOX1, ZFAND2A,
RLF, TVP23B, BCAP31, ARFIP1, TOP2A, NR2F2, STAG2, PTBP3, GLB1, KCTD9, TPX2, UPK1B, CDKN3, GSKIP, RCN2, MRPS6, PLCD4, CHMP5, CCDC117, WBP2, ADIPOR1, SAT1, HSPA5, DEPDC7, MFAP1,
FOS, ALDH9A1, SLC25A46, INTS6, UBB, BMP2, SDF2L1, ZNF491, JMJD6, MANF, TGFBR3, PRPS1, PDZD11, ACOT13, PIGU, GPHRA, SPINK6, CUL4B, CDC25B, ZFAND1, PPT1, AHSA1, PLEKHH2, CRYAB, SERINC1,
WBP11, PDHX, BRD2, DUSP1, PDE4B, SUCLA2, MRPS30, SKA2, PPP1R15A, YDJC, ORC1, FXR2, EIF2B5, DEPTOR, GOT2, ECT2, ACBD5, SYT13, RXFP1, SF3A3, ALAS1, NUDC, SLCO2A1, SH3BGR, SPTSSA,
ZBTB8A, MAP3K11, MXI1, CWC22, SLC2A3, TSPAN7, UBE2S, IER5, IRX5, HSPA2, FOXF2, PTGES3, NCSTN, NDUFB11, SOSTDC1, CCT7, ZMAT3, CSRNP1, SPC25, SIRT1, FAM13A, PIP5K1B, RHBDD2, GNA13, TINAGL1,
SLC38A6, GYG1, TOB2, ARL1, HSPA4L, UCHL3, SYVN1, ZP1, HERPUD1, UBE2C, DUSP10, AGPAT5, TMEFF1, RAN, NEK2, DNAJB9, CREG1, CALR, RHPN2, USP10, NXT2, CTR9, ABCD3, TTC7B, TNFRSF19,
ARG2, LIPF, GPBP1, HSD17B11, CSTF1, GDPD3, CKS1B, ARRDC3, KIF20A, CTDSP2, SGMS2, CD63, CPN1, PTTG1, PPARG, AASDH, SPSB3, AKR1B1, SUCLG2, DLAT, XPR1, HSP90AA1, ARMCX6, ITIH2, RSRP1,
NCOA4, PIM1, TOB1, GYS1, CKAP5, TACR2, CDKN2AIP, HSP90B1, LMAN1, UBC, SLC7A11, BNIP3L, CCDC7, ARL6IP1, NUDT9, RB1CC1, TMEM38A, ZIC2, GLA, UQCRQ, CDC50A, MGLL, ATP2C1, PJA2, REEP5,
CDC20, TAF4B, PGAM1, NFKBIZ, EXOSC5, NKRF, DNAJB1, SYBU, DNAJA4, NFS1, HSPA8, CENPW, RSPO3, ARRDC4, CST7, HSPD1, ODC1, ERMP1, DRC1, HLA-A, KITLG, UGT8, DLGAP5, RANGAP1, RRN3,
ZC3H12A, ATP6V1A, AFTPH, MKRN1, CLU, LAMB1, RGS2, DEDD2, TRHR, EPCAM, ZNF217, SERINC5, ADA, CD55, HLA-DMA, SNIP1, TMEM245, PNP, DNAJA1, E2F7, COX17, ASCC1, MLH1, TOPORS, ARHGEF18,
TXNIP, PRDX1, LGALS14, MRPL18, DNAJB4, SLC44A2, STIP1, ANLN, POLE3, GRHL3, ATP6V0B, SOAT1, NUSAP1, NR1D2, ALDH1A1, TMEM47, DDB2, HIPK3, LAMP2, CAMP, CYBRD1, FRK, BMP4, MALT1, SERPINH1,
FOLR1, TUBA4A, SPTLC2, ANO6, RGCC, LMNB1, RBM28, TTK, NEK7, RPS6KC1, CHST6, HSPA1A, CSDE1, ADORA2B, ANKRD39, KIF18B, MXD1, FABP5, FKBP4, TCP1, BAG3, ZNF317, UBE2E2, MMP1, GLUL,
USPL1, NUP98, ADCY8, MNAT1, CDC6, SLC39A10, VAV3, MORC4, CIB1, BTD, DNAJB2, VGF, HSPE1, IL18
